TULP4 (Homo sapiens): relations recorded in MSigDB transcription factor motif sets

TULP4 has its expression controlled by HNF1A; RUNX1; RUNX2; ZNF384.